Organism: Homo sapiens
Source: ChEA3 tissue library, other lower GI
Content: genes co-expressed with the factor in samples of this tissue

Co-expressed genes (300):
HOATZ, TEKT1, CFAP45, DRC1, DRC12, ODAD4, TPPP3, LRRC71, CAPS, DYDC2, TSNAXIP1, CCDC33, RSPH1, CIMAP3, DYNLRB2, ZMYND10, DRC7, CETN2, CFAP144, CFAP126, ZBBX, CFAP251, NAPSB, CFAP65, CFAP107,
CFAP53, FHAD1, MORN5, AL928654.7, DNAI2, LRRC46, LRRC10B, CFAP276, HSPBP1, SPA17, CCDC78, CAPSL, PPP1R42, DNALI1, CRIP1, RIBC2, DTX2, CIMIP1, CFAP157, FAM81B, TUBB4B, SPMIP6, CFAP100, PSENEN, LRRC23,
CIMAP1B, RIIAD1, TEKT4, DYNC2I2, TEKT2, TMEM134, SMIM22, MORN2, SAXO4, CIRSR, DNAJB13, DRC3, CDHR4, UBXN11, DNAI1, E4F1, TUBA4B, ANKRD66, CFAP90, ENKUR, SNTN, SPOUT1, RAD9A, SVIP, ZRSR2,
NPDC1, GSTA3, CCDC81, PIERCE1, KLHDC9, TMEM190, SPEF1, MUC1, MOK, DYNC2I1, LRTOMT, RIBC1, PHYHD1, C21orf58, NDUFV3, VWA3A, STOML3, CIMIP2A, RP11-435I10.4, CD164L2, MAPK15, CFAP52, ARMC3, PRR34, CNGA4,
LRWD1, KIF9, IFT54, MAPK9, SAMD10, ATP5IF1, MTCO2P22, CIBAR2, CRIP2, MRNIP, SYAP1, WDR38, CFAP77, DNAAF1, DPY30, CUEDC1, TSTD1, RUVBL2, NDUFA3, HOXB5, ZNF500, ANKRD37, WFDC2, SLC47A2, DRC2,
DRC11, NDUFA7, DNAH10, MNS1, CFAP57, MS4A8, MORN1, CIMIP2C, ERLN, TMA7, ROPN1L, ANKUB1, ARHGAP8, KRT8P28, DHRS7B, ATP5ME, DLX5, CDK11B, PHKG1, RP11-217O12.1, CFAP210, CIMIP2B, BRICD5, COQ4, PET100,
CCDC174, CCHCR1, CITED4, EIF3CL, CFAP300, DNAI7, ERICH1, AKAP14, GARRE1, ID1, ZNF787, RP11-467J12.4, NARF, ATAD3A, SPATA33, NOXA1, IFI27, WDR83, UPF2, DLEC1, PRR29, CCDC34, CRACDL, SYF2, ECI1,
H2AJ, PLPP2, ABCF1, STYXL1, HMGN3, IGHMBP2, C20orf96, PHACTR4, LARP1B, CIB1, DRC10, CCDC24, CABYR, DNAAF3, MIF, CLXN, DMKN, SPAG8, TIPE1, LRRIQ1, DDX27, MORN3, ZDHHC24, GADD45GIP1, TBCA,
CFAP221, DENND6B, TUBGCP2, BBOF1, CFAP96, EIF2S2, COX17, CALML4, RRAD, CFAP119, POLA2, LTBR, HOXB7, FBXW9, DNAAF4, EMX2, NEIL1, KIF27, MSX1, CYP20A1, MGMT, TRAPPC5, NCALD, CFAP73, ASPSCR1,
NEK5, SYTL1, CEBPZOS, NHERF2, CCDC17, DPCD, ZC2HC1C, DNAH5, CHMP2A, WDR54, IFT22, CFAP95, RSPH14, SURF6, C11orf16, SELENOS, DNAAF11, HNRNPM, JHY, FRMPD1, CCNO, CDK11A, RP11-290L7.5, MRPL41, POLR2I,
ZMYND8, DYNLT2B, EIF4E2, SMARCA4, YDJC, TP53AIP1, MT-ND3, CIAO3, CIMIP6, TMEM40, CFAP299, BRD3, RP3-454G6.2, UQCR10, PTCD1, SYNGR2, ORMDL2, BLOC1S1, COA8, FOXJ1, ISG20, H2AC19, AHI1, SERINC2, KNOP1,
SDF2L1, RHEX, PFDN1, CWF19L2, MRPL57, NSRP1, FKBP2, MTRNR2L4, SPACA9, NDUFC1, DYNC1I2, RBM34, POLR2J3, EIF5B, OSCP1, MRPS17, NFIC, CMTM7, CA5A, GGA1, UPF3B, MAGIX, LYPLA2, CCDC170, BRD4

Transcription factor: RFX2 (regulatory factor X2)
